Relations of Homo sapiens MTHFSD in curated interaction databases, through Pathway Commons

MTHFSD interacts with CUL2 (IntAct/BioGRID) [PMID 21145461]; EFCAB2 (BioGRID) [PMID 33961781]; LRIF1 (IntAct/BioGRID) [PMID 26496610]; NXF1 (BioGRID) [PMID 22658674]; REEP5 (IntAct/BioGRID) [PMID 26496610]; SEC23IP (BioGRID) [PMID 22939629]; TP53 (BioGRID) [PMID 20308539]; TP63 (BioGRID) [PMID 20308539]; TP73 (BioGRID) [PMID 20308539].